Gene set: GOBP_LYMPHOID_PROGENITOR_CELL_DIFFERENTIATION
Species: Homo sapiens
Database: MSigDB 2026.2.Hs, GO biological process
Description: lymphoid progenitor cell differentiation
Exact source: GO:0002320

Members (17):
- ANKLE1 (ankyrin repeat and LEM domain containing 1)
- BATF (basic leucine zipper ATF-like transcription factor)
- BMP4 (bone morphogenetic protein 4)
- FLCN (folliculin)
- FLT3 (fms related receptor tyrosine kinase 3)
- FNIP1 (folliculin interacting protein 1)
- HES1 (hes family bHLH transcription factor 1)
- HES5 (hes family bHLH transcription factor 5)
- LIG4 (DNA ligase 4)
- NOTCH1 (notch receptor 1)
- NUDT21 (nudix hydrolase 21)
- PCID2 (PCI domain containing 2)
- SHH (sonic hedgehog signaling molecule)
- SOX4 (SRY-box transcription factor 4)
- SPI1 (Spi-1 proto-oncogene)
- ZBTB1 (zinc finger and BTB domain containing 1)
- ZNHIT1 (zinc finger HIT-type containing 1)
